anaphase-promoting complex binding
Schizosaccharomyces pombe, Gene Ontology annotations

Binding to an anaphase-promoting complex. A ubiquitin ligase complex that degrades mitotic cyclins and anaphase inhibitory protein, thereby triggering sister chromatid separation and exit from mitosis.

Identifier: GO:0010997
Synonyms: APC binding
Parent terms: is a protein-containing complex binding
Aspect: molecular function
Evidence codes: IBA biological aspect of ancestor; IEA electronic annotation; IPI physical interaction; NAS non-traceable author statement

Genes annotated directly (8):
- fzr2 (meiotic fizzy-related APC coactivator Fzr2): enables, IEA
- fzr3 (meiotic fizzy-related APC coactivator Fzr3): enables, IEA; IBA
- mad2 (mitotic spindle checkpoint protein Mad2): enables, IPI with cut20 PMID:18556659
- mad3 (mitotic spindle checkpoint protein Mad3): enables, IPI with cut20 PMID:18556659
- mfr1 (ubiquitin ligase Mfr1): enables, IPI with cut20 PMID:11493649; IEA; IBA
- mrc1 (claspin): enables, IBA
- slp1 (ubiquitin ligase Slp1): enables, IPI with cut20 PMID:18556659; IEA; IBA
- srw1 (substrate-specific mitotic G1 APC coactivator Srw1/Ste9): enables, IEA

Complexes and other annotated entities (1):
- Mitotic Checkpoint Complex: enables, NAS PMID:18556659
